Organism: Homo sapiens
Source: miEAA, KEGG mature

microRNAs (175):
hsa-let-7a-2-3p, hsa-let-7b-5p, hsa-let-7d-5p, hsa-let-7g-3p, hsa-miR-106a-3p, hsa-miR-1207-3p, hsa-miR-1250-3p, hsa-miR-1253, hsa-miR-1273h-5p, hsa-miR-1284, hsa-miR-1304-5p, hsa-miR-130a-3p, hsa-miR-130b-3p, hsa-miR-1324, hsa-miR-1470, hsa-miR-149-3p, hsa-miR-152-5p, hsa-miR-153-5p, hsa-miR-182-3p, hsa-miR-191-5p, hsa-miR-193b-3p, hsa-miR-204-3p, hsa-miR-218-2-3p, hsa-miR-222-3p, hsa-miR-224-5p,
hsa-miR-24-3p, hsa-miR-2467-5p, hsa-miR-25-5p, hsa-miR-301a-3p, hsa-miR-301b-3p, hsa-miR-302c-5p, hsa-miR-3065-3p, hsa-miR-30a-5p, hsa-miR-30b-3p, hsa-miR-3154, hsa-miR-3160-3p, hsa-miR-3179, hsa-miR-3180-5p, hsa-miR-3184-5p, hsa-miR-3188, hsa-miR-3190-5p, hsa-miR-3192-5p, hsa-miR-3202, hsa-miR-326, hsa-miR-330-3p, hsa-miR-330-5p, hsa-miR-34a-3p, hsa-miR-3617-3p, hsa-miR-3622a-3p, hsa-miR-3622b-3p,
hsa-miR-3662, hsa-miR-3663-5p, hsa-miR-3666, hsa-miR-3675-3p, hsa-miR-3689a-3p, hsa-miR-3689b-3p, hsa-miR-3689c, hsa-miR-370-5p, hsa-miR-3714, hsa-miR-377-5p, hsa-miR-383-3p, hsa-miR-3929, hsa-miR-3975, hsa-miR-3977, hsa-miR-423-5p, hsa-miR-4251, hsa-miR-4284, hsa-miR-4295, hsa-miR-4304, hsa-miR-4314, hsa-miR-4421, hsa-miR-4455, hsa-miR-4469, hsa-miR-4478, hsa-miR-4487,
hsa-miR-4521, hsa-miR-4524b-3p, hsa-miR-4537, hsa-miR-454-3p, hsa-miR-455-3p, hsa-miR-4646-5p, hsa-miR-4667-3p, hsa-miR-4668-3p, hsa-miR-4668-5p, hsa-miR-4688, hsa-miR-4698, hsa-miR-4701-5p, hsa-miR-4713-5p, hsa-miR-4718, hsa-miR-4728-3p, hsa-miR-4728-5p, hsa-miR-4747-5p, hsa-miR-4775, hsa-miR-4779, hsa-miR-4793-3p, hsa-miR-4796-5p, hsa-miR-485-5p, hsa-miR-490-3p, hsa-miR-495-3p, hsa-miR-514a-5p,
hsa-miR-5186, hsa-miR-5196-5p, hsa-miR-519a-3p, hsa-miR-519b-3p, hsa-miR-519c-3p, hsa-miR-520a-5p, hsa-miR-525-5p, hsa-miR-548b-3p, hsa-miR-550a-3p, hsa-miR-550b-2-5p, hsa-miR-550b-3p, hsa-miR-551b-5p, hsa-miR-558, hsa-miR-5584-5p, hsa-miR-5688, hsa-miR-5699-3p, hsa-miR-582-3p, hsa-miR-588, hsa-miR-593-3p, hsa-miR-597-3p, hsa-miR-601, hsa-miR-605-3p, hsa-miR-6072, hsa-miR-6086, hsa-miR-617,
hsa-miR-619-5p, hsa-miR-629-3p, hsa-miR-633, hsa-miR-6499-3p, hsa-miR-6506-5p, hsa-miR-6513-3p, hsa-miR-6516-5p, hsa-miR-658, hsa-miR-6743-3p, hsa-miR-6743-5p, hsa-miR-6748-3p, hsa-miR-6765-3p, hsa-miR-6765-5p, hsa-miR-6770-5p, hsa-miR-6779-5p, hsa-miR-6780a-5p, hsa-miR-6785-5p, hsa-miR-6787-3p, hsa-miR-6795-3p, hsa-miR-6799-5p, hsa-miR-6804-5p, hsa-miR-6817-3p, hsa-miR-6818-3p, hsa-miR-6825-5p, hsa-miR-6826-3p,
hsa-miR-6835-3p, hsa-miR-6867-3p, hsa-miR-6870-3p, hsa-miR-6873-3p, hsa-miR-6883-5p, hsa-miR-6884-5p, hsa-miR-6887-3p, hsa-miR-6891-3p, hsa-miR-6895-3p, hsa-miR-7-1-3p, hsa-miR-7-2-3p, hsa-miR-7-5p, hsa-miR-7106-5p, hsa-miR-7109-3p, hsa-miR-7110-3p, hsa-miR-7152-5p, hsa-miR-7515, hsa-miR-765, hsa-miR-7703, hsa-miR-7851-3p, hsa-miR-8063, hsa-miR-8066, hsa-miR-8069, hsa-miR-95-5p, hsa-miR-9500

microRNA set: Sulfur relay system
